# congenital disorder of glycosylation type IIf

Organism: Xenopus tropicalis
Source: Alliance of Genome Resources disease annotations
Evidence codes: IEA electronic annotation

A congenital disorder of glycosylation type II that has material basis in an autosomal recessive mutation of the SLC35A1 gene on chromosome 6q15.

Associated genes (1):
- slc35a1 (solute carrier family 35 (CMP-sialic acid transporter), member A1): implicated via orthology, IEA based on SLC35A1 (Hsa)

Identifier: DOID:0070258
Synonyms: carbohydrate deficient glycoprotein syndrome type IIf; CDG2F; CDG IIF; CDGIIF; CMP-sialic acid transporter deficiency; congenital disorder of glycosylation type 2F
Parent terms: is a congenital disorder of glycosylation type II; is a autosomal recessive disease
